GO term: mRNA cleavage and polyadenylation specificity factor complex
Species: Dictyostelium discoideum
Database: Gene Ontology annotations
Description: A multisubunit complex that binds to the canonical AAUAAA hexamer and to U-rich upstream sequence elements on the pre-mRNA, thereby stimulating the otherwise weakly active and nonspecific polymerase to elongate efficiently RNAs containing a poly(A) signal.
Identifier: GO:0005847
Parent terms: is a mRNA cleavage factor complex
Aspect: cellular component
Evidence codes: IBA biological aspect of ancestor; IEA electronic annotation; ISS sequence or structural similarity

Genes annotated directly (2):
- cpsf2 (DNA repair metallo-beta-lactamase domain-containing protein): part of, IEA; ISS; IBA
- papA (poly polymerase): part of, ISS

Genes annotated directly: part of, ISS; IBA (4):
- cpsf1 (CPSF domain-containing protein)
- cpsf3 (DNA repair metallo-beta-lactamase domain-containing protein)
- cpsf4 (CCCH-type zinc finger-containing protein)
- fip1l1 (cleavage and polyadenylation specificity factor FIP1)

Genes annotated directly: part of, IBA (6):
cstf2, DDB_G0272871, DDB_G0283325, DDB_G0285403, DDB_G0295793, sympk
